Transcription factor: FOXD4L5 (forkhead box D4 like 5)
Species: Homo sapiens
Database: ChEA3 tissue library, upper GI
Content: genes co-expressed with the factor in samples of this tissue

Co-expressed genes (300):
RP11-240E2.2, MTND5P29, MTCYBP19, CYP7A1, RP11-473O4.1, HSFX2, ELOA3BP, SMCO3, AP000797.2, RPL21P126, UBBP5, RP11-844G16.1, RP4-740C4.5, TBC1D3P2, RPL12P26, RP4-581O6.1, RP11-511H9.3, MTND2P8, CTD-2287O16.1, CFL1P5, RIT2, RP5-890O15.3, TRIM22, AC010646.3, AC093106.4,
RP11-529A4.7, HACD1, ZNF728, RP1-199J3.5, RPS12P28, PAQR6, AIMP1P1, LRRC24, AC093698.1, RAB38, UBE2J2, RPSAP46, RPL6P29, CTD-2224J9.4, BMPER, FAM197Y9, AC079250.1, RP11-302F12.1, EEF1A1P24, RP1-228H13.1, YJEFN3, GNE, AC004987.9, ZNF831, CTC-454I21.3,
EEF1B2P2, STH, RPL29P24, AC073657.1, ADCY2, AC002400.1, RP1-28C20.1, COX7CP1, ZNF711, DDHD2, RP11-529H20.3, RP1-40G4P.1, RP11-637O19.3, TSNAX-DISC1, AC104304.4, TMEM229A, GPR3, SNURF, FBXO38, AC007387.2, RPL7P32, PFKFB4, ANKLE1, DMRTC2, CPNE4,
SNX31, HSD17B1, GFRAL, AP002381.2, BRMS1L, DLX3, DCAF12L2, DMBX1, FST, CTC-425K20.1, AC009362.2, HOXB8, WNT11, TBC1D22B, SIRPA, ZNG1F, C10orf143, MUTYH, CLDN22, AL135791.1, CBX1, AC006960.5, RAC2, PNMA6A, CLEC3B,
LRMDA, PXDNL, EBF4, BTK, MCM5, LZTFL1, RP11-355O1.7, ARHGAP42P5, RBMX2P3, TATDN2, ATP6V0C, RP11-386M24.1, SNX6, TMCC3, LRRC28, WASF4P, DTL, JHY, RP5-1198O20.5, RPE, RGPD2, CADM4, YAE1, RP11-1099M24.7, HMG20B,
FRG2LP, NPAP1P2, LRRC37BP1, FGFBP3, COL25A1, KRT18P4, IL31RA, RPL34P31, AC005176.2, HDDC2, ARHGAP22, MRPS31P4, NUP42, ZBED5, PKNOX2, OCEL1, TMEM219, HEYL, RAB8B, RP11-475I24.1, MED7, RPL21P104, CLEC1A, ANXA13, RP11-177B4.1,
DENND1B, RPL7, RFPL3S, C19orf38, NOC4L, CCL26, BBS10, FASTK, MYCT1, DDX53, SP2, FAM90A2P, PREB, MBTPS2, NSRP1P1, THAP2, TIPIN, LRRCC1, CEP63, EMILIN1, RPL21P110, WDR93, SCML2, TRAPPC12, DPF2,
RPL9P2, DNAJC14, PRKACB, RCAN2, SLC27A5, WDR41, HES4, SMIM21, SNAI2, DUSP10, CENPL, FBXO16, RPL17P41, EPHA3, FSCN3, STK16, DXO, CTD-2311M21.2, C18orf54, NFU1P2, MST1, MTATP8P2, MTND6P3, RASSF8, CPT1C,
MARCHF9, LRP3, AC005480.1, MAPRE2, RP11-203I16.7, ZFYVE9P1, NMUR2, SGSM3, EXO1, AQR, MTND6P22, AC079248.1, AC136616.1, ZSWIM7, ARPP21, MRPS18A, ZMYM1, ZBTB17, KANSL3, VGF, RTN2, RP11-226L15.1, RP11-483K5.2, SCFD2, RP11-188I24.1,
RPL10AP6, INTS4P1, RP11-427P5.2, RP11-140L24.3, MTND5P27, SFMBT2, RSPO3, ADAMTS2, RPL37AP8, RWDD4P1, CYP2B6, SHLD1, RP11-249L21.4, THOC7, IGSF8, ZNF213, ERV3-1, KIAA0825, RP11-551L14.4, CTC-360G5.8, RP11-501C14.9, FYTTD1, C1QTNF3, PTH, RP4-756H11.5,
ZNF20, SMARCD3, CUL7, ZNF420, SERTAD1, RPF2, MAS1, TRAF3IP3, MARCHF10, NCOA1, ARPC4, MTCO3P12, PPP2R5D, TMEM176B, FRG2C, SLX9, NMT2, NR2F1, ATP2B3, FAM110D, PDSS2, ADGRL4, ZNF777, CERKL, BCAT1,
SLC16A14, ZCCHC4, COL14A1, SEC14L5, HS3ST5, FMO4, SIGLEC10, CCL3P1, CTD-2086L14.1, IFI16, EIPR1, COPZ2, ISCU, CBLN4, RPSAP11, ASIC4, TEX11, PIP4P2, DLK1, UTP3, TBC1D3D, LAYN, USP24, COLGALT2, PDZRN4
